MTMR6 (Homo sapiens): relations recorded in MSigDB transcription factor motif sets

MTMR6 has its expression controlled by ONECUT1; PAX4.